GO term: vascular endothelial cell proliferation
Species: Xenopus tropicalis
Database: Gene Ontology annotations
Description: The multiplication or reproduction of blood vessel endothelial cells, resulting in the expansion of a cell population.
Identifier: GO:0101023
Parent terms: is a endothelial cell proliferation
Aspect: biological process
Evidence codes: IBA biological aspect of ancestor

Genes annotated directly (1):
- tgfbr1 (transforming growth factor beta receptor I): involved in, IBA
